Phenotype: decreased embryonic neuroepithelium thickness
Species: Mus musculus
Database: Mouse Genome Informatics, Mammalian Phenotype annotations of single-gene genotypes
Description: reduced width of the epithelial cell layer that lines the neural tube and develops into the nervous system and into the neural crest cells
Identifier: MP:0012703
Synonyms: decreased embryonic neural ectoderm width; decreased embryonic neuroectoderm width; decreased embryonic neuroepithelium width; decreased neural tube neuroepithelium width; reduced embryonic neural ectoderm width; reduced embryonic neuroectoderm width
Parent terms: is a abnormal embryonic neuroepithelium morphology

Genes whose perturbation gives this phenotype (17):
- Cfl1 (cofilin 1, non-muscle): Cfl1<tm1.2Wit>/Cfl1<tm1.2Wit> PMID:15649475
- Chd7 (chromodomain helicase DNA binding protein 7): Chd7<Gt(S20-7E1)Sor>/Chd7<Gt(S20-7E1)Sor> PMID:17334657
- Colgalt1 (collagen beta(1-O)galactosyltransferase 1): Colgalt1<tm1.1Gpt>/Colgalt1<tm1.1Gpt> PMID:31759980
- Csk (c-src tyrosine kinase): Csk<tm1Sia>/Csk<tm1Sia> PMID:8513497
- Ctbp2 (C-terminal binding protein 2): Ctbp2<Gt(ROSA61)Sor>/Ctbp2<Gt(ROSA61)Sor> PMID:12101226
- Ctnnal1 (catenin alpha like 1): Ctnnal1<Gt(RRJ603)Byg>/Ctnnal1<Gt(RRJ603)Byg> PMID:32258033
- Dnm1l (dynamin 1-like): Dnm1l<tm1.2Miha>/Dnm1l<tm1.2Miha> PMID:19578372
- Eloa (elongin A): Eloa<tm1Aso>/Eloa<tm1Aso> PMID:17170753
- Folr1 (folate receptor alpha): Folr1<tm1Fnn>/Folr1<tm1Fnn> PMID:10508523
- G6pdx (glucose-6-phosphate dehydrogenase X-linked): G6pdx<tm1Luz>/Y PMID:12169625
- Hesx1 (homeobox gene expressed in ES cells): Hesx1<tm1Icar>/Hesx1<tm1Icar> PMID:9620767
- Isl1 (ISL1 transcription factor, LIM/homeodomain): Isl1<tm1Tmj>/Isl1<tm1Tmj> PMID:8565076
- Lep (leptin): Lep<ob>/Lep<ob> PMID:16282354
- Otx2 (orthodenticle homeobox 2): Otx2<tm1Sia>/Otx2<+> PMID:7590242
- Pak4 (p21 (RAC1) activated kinase 4): Pak4<tm1Amin>/Pak4<tm1Amin> PMID:14517283
- Tulp3 (TUB like protein 3): Tulp3<hhkr>/Tulp3<hhkr> PMID:19223390
- Vcl (vinculin): Vcl<tm1Eda>/Vcl<tm1Eda> PMID:9486805
